Organism: Homo sapiens
Source: miEAA, NPInter mature

microRNAs (57):
- hsa-miR-593-3p
- hsa-miR-2355-5p
- hsa-miR-3184-5p
- hsa-miR-374b-3p
- hsa-miR-199a-3p
- hsa-miR-151a-3p
- hsa-miR-6838-5p
- hsa-miR-544a
- hsa-miR-4277
- hsa-miR-512-3p
- hsa-miR-503-3p
- hsa-miR-1306-3p
- hsa-miR-371a-3p
- hsa-miR-582-3p
- hsa-miR-103a-2-5p
- hsa-miR-558
- hsa-miR-16-1-3p
- hsa-miR-15b-3p
- hsa-miR-2052
- hsa-miR-324-3p
- hsa-miR-513b-5p
- hsa-miR-185-3p
- hsa-miR-583
- hsa-miR-34c-3p
- hsa-miR-140-3p
- hsa-miR-182-3p
- hsa-miR-148b-3p
- hsa-miR-668-3p
- hsa-miR-2278
- hsa-miR-183-3p
- hsa-miR-1271-3p
- hsa-miR-503-5p
- hsa-miR-1179
- hsa-miR-3125
- hsa-miR-671-3p
- hsa-miR-708-3p
- hsa-miR-429
- hsa-miR-15a-3p
- hsa-miR-200c-3p
- hsa-miR-200b-5p
- hsa-miR-424-3p
- hsa-miR-1266-5p
- hsa-miR-424-5p
- hsa-miR-4329
- hsa-miR-93-3p
- hsa-miR-29b-1-5p
- hsa-miR-369-3p
- hsa-miR-1197
- hsa-miR-15b-5p
- hsa-miR-497-3p
- hsa-miR-765
- hsa-miR-96-5p
- hsa-miR-195-3p
- hsa-miR-1827
- hsa-miR-608
- hsa-miR-590-3p
- hsa-miR-4293

microRNA set: IKBKB
